oxidative stress resistance: decreased (4-hydroxynon-2-enal)
Saccharomyces cerevisiae S288C, Saccharomyces Genome Database phenotype annotations

Parent terms: is a oxidative stress resistance: decreased

Genes whose perturbation gives this phenotype (1):
- AQY1 (Aqy1p): null, classical genetics PMID:28337841
